Organism: Mus musculus
Source: Enrichr library TargetScan microRNA 2017
Set type: predicted targets of a microRNA
Resource: http://www.targetscan.org/

Genes (1858):
2900026A02Rik, Aak1, Abat, Abcb9, Dcc, Abcc6, Abcc9, Abcd2, Abcd4, Abcf1, Abhd2, Abl1, Abl2, Ablim2, Ablim3, Acaa2, Acap2, Acap3, Acbd3, Ace, Acer3, Acp5, Actn1, Actn2, Actr1a, Acvr1b,
Acvrl1, Adam11, Adamts10, Adamts16, Adamts6, Adap1, Adar, Adat2, Adcy1, Adcy9, Add2, Adgrb1, Adgrg5, Adnp2, Ado, Adora1, Adprh, Adra2a, Adra2c, Adrb1, Agap3, Ager, Agfg2, Agpat2, Agtr2,
Ahi1, Ahnak, Ahsg, Aicda, Aifm2, Akap7, Akt2, Aldh1a2, Aldh5a1, Alg12, Alpk3, Alpl, Als2, Amacr, Ambra1, Amotl1, Ampd2, Amt, Anapc7, Angpt2, Angptl2, Ank, Ank3, Ankrd23, Ankrd28,
Ankrd40, Ankrd45, Ankrd54, Anks1, Ano5, Ano8, Anxa6, Ap1m2, Ap2a2, Ap2b1, Ap2m1, Ap2s1, Ap3s1, Apba1, Apba2, Apbb2, Apc, Aph1b, Apln, Aqp2, Arel1, Arf1, Arf6, Arfgef1, Arg2,
Arhgap1, Arhgap24, Arhgap26, Arhgap28, Arhgap31, Arhgap32, Arhgap44, Arhgef1, Arhgef10l, Arhgef39, Arhgef7, Arid1b, Arid3b, Arih1, Arl13a, Arl6ip5, Arl8a, Armc2, Armc6, Armcx3, Arnt, ARPC4-TTLL3, Arrb1, Arsa, Art4,
Asb1, Asb7, Asic1, Bnc1, Asxl3, Atcay, Atg2a, Atg4b, Atg7, Atmin, Atp11b, Atp1b2, Atp2b2, Atp2c1, Atp5if1, Atp6v0a2, Atp6v0c, Atp6v0e2, Atp6v1a, Atp6v1b2, Atxn7l3b, Axl, B3galnt2, B3gat3, B3gnt7,
B4galt5, B9d1, B9d2, Bace1, Baiap3, Barhl1, Barx1, Basp1, Baz1b, Bcl2, Bcr, Bend3, Bet1l, Bicral, Blcap, Bloc1s5, Bloc1s6, Bmp1, Bmp3, Bmp8a, Bmpr2, Bnc2, Borcs6, Bpifa1, Brcc3,
Brd4, Brpf3, Brwd1, Brwd3, Bsn, Btbd10, Btbd2, Btbd3, Btg2, Btrc, C10ORF105, C10ORF55, C10ORF76, C10ORF99, C11ORF45, C11ORF49, C11ORF95, C12ORF74, C15ORF40, C15ORF52, C15ORF56, C16ORF45, C16ORF70, C16ORF71, C17ORF50,
C1ORF115, C1ORF116, C1ORF127, C1ORF198, C1ORF226, C1ORF56, C1qtnf2, C22ORF46, C2cd2, C2ORF40, C2ORF68, C2ORF71, C2ORF88, C4ORF46, C5ORF22, C5ORF42, C6ORF222, C7ORF49, C8ORF34, C9ORF3, C9ORF47, C9ORF57, Ca4, Cabin1, Hpca,
Cacna1e, Cacna1i, Cacna2d2, Cacnb2, Cacnb3, Cacng4, Calml4, Caln1, Camk2b, Camkk1, Camkk2, Cand2, Cant1, Canx, Caskin1, Casq2, Castor1, Casz1, Cat, Cavin1, Cavin4, Cbfa2t3, Cblb, Cbln2, Cbln3,
Cbx1, Cbx2, Cbx6, Cbx7, Ccbe1, Ccdc122, Ccdc43, Ccdc6, Ccdc68, Ccdc69, Ccdc77, Ccdc85c, Ccdc9, Ccdc92, Ccdc97, Ccnd1, Ccne1, Ccng2, Ccnt2, Cd151, Cd200, Cd244a, Cd274, Cd276, Cd34,
Cd40, Cd8b1, Cd96, Cd99l2, Cda, Cdc42bpb, Cdc42ep1, Cdc50b, Cdh23, Cdh24, Cdhr1, Cdk19, Cdk3, Cdo1, Cdon, Cds1, Cds2, Celf1, Celf2, Celf5, Celsr1, Cenpo, Cep104, Cep170b, Cep41,
Cep63, Cep85l, Cfap263, Chl1, Chmp1a, Chmp6, Chrm3, Chrnb2, Chst11, Chst15, Chst2, Ciao3, Ciapin1, Cldn1, Cldn10, Cldn11, Cldn16, Cldn19, Cldn8, Clic4, Clip3, Cln8, Clstn1, Clvs1, Clybl,
Cmpk2, Cnksr3, Cnnm1, Cnnm4, Cnot11, Cnot6l, Cntf, Cntfr, Cntn2, Coa5, Cog5, Col13a1, Col16a1, Col4a1, Col5a1, Col5a2, Col9a2, Cplx1, Cplx3, Cplx4, Cpm, Cpped1, Cracr2b, Creb5, Crebrf,
Creg1, Crip2, Crispld2, Crmp1, Crtac1, Crtc1, Crtc3, Csf1, Csgalnact1, Csmd2, Csnk1g2, Csnk1g3, Cspg4, Csrnp1, Csrnp3, Csrp1, CST4, Ctif, Ctnna2, Ctsd, Ctsw, Cux1, Cxcr1, Cxcr5, Cyb5r3,
CYHR1, Ahrr, Cyp1a1, Cyp24a1, Cyp2u1, Cyth1, Cyth3, Cyth4, D630045J12Rik, Dab2ip, Dag1, Dbndd1, Dbt, Dcaf12, Dcdc2b, Dclk1, Dctd, Dctn5, Dcun1d2, Dcx, Ddit4l, Ddr1, Ddx20, Def8, Dele1, Dennd1a,
Dennd5a, Derl3, Dffa, Dgcr2, Dgkg, Dgkh, Dhdds, Cit, Dhps, Dip2a, Diras2, Disc1, Disp3, Dixdc1, Dlgap2, Dlgap3, Dlgap4, Dll1, Dlx4, Dmwd, Dnajb12, Dnajc11, Dnajc13, Dnase2b, Dnm2, Dnm3,
Dnmt3a, Dock5, Dok3, Dpy19l1, Dpyd, Dpysl5, Drc11, Drc2, Drd2, Dstyk, Dthd1, Dtx4, Dusp3, Dusp4, Dusp7, Dynap, Dync1li2, Dynlrb1, E2f2, Ebag9, Ebf1, Ece1, Eda, Efna1, Efna3,
Efnb2, Efr3b, Egln1, Ehd2, Ehd3, Ehd4, Ehhadh, Ehmt1, Eif2b3, Eif3j1, Eif4ebp1, Elavl1, Elfn1, Elfn2, Elk4, Elmo1, Elmod1, Elmod3, Eloa, Elovl7, Elp5, Emilin3, Eml6, Emx1, Enah,
Ensa, Enthd1, Entpd7, Entrep2, Ep300, Hlf, Epb41l2, Epdr1, Epha2, Epha6, Epha8, Ephb2, Epn1, Epx, Erbin, Erc1, Ercc4, Eri2, Esam, Espnl, Esr1, Esrrg, Erf, Etv5, Evc,
Evi5l, Exoc6b, Exoc7, F2r, Faap100, Faf2, Faim2, Fam107a, Fam107b, Fam110b, Fam120c, Fam131b, Fam149a, Fam161b, Fam167a, Fam174b, Fam221b, Fam234b, Fam43b, Fam53b, Fanca, Farp1, Fastkd1, Fbln1, Fbn1,
Fbrs, Fbxl18, Fbxl20, Fbxo27, Fbxo33, Fbxo47, Fbxw11, Fbxw9, Fchsd1, Fer1l6, Fermt1, Fgd6, Fgf1, Fgf7, Fgfr3, Fhl5, Fibcd1, Fkbp5, Fkrp, Fktn, Flot2, Fmnl2, Fmnl3, Fndc3b, Fosl2,
Foxa1, Foxi2, Foxk1, Foxk2, Foxl2, Foxp1, Foxp3, Fscn1, Fstl1, Fstl3, Fstl5, Fto, Furin, Fut1, FUT10, Fut4, Fxr1, Fzd2, Fzd3, Fzd4, Fzd5, Fzr1, Gab1, Gabbr2, Gabra4,
Gabrb3, Gabre, Gabrr1, Gal3st3, Galc, Galnt2, Galnt4, Gapvd1, Gas7, Gatad2b, Gbf1, Gcc1, Gcc2, Gch1, Gchfr, Gcnt4, Gdap2, Gdf10, Gdf5, Gdpd5, Gfap, Gfm1, Gfpt1, Gfra1, Ggt5,
Gipc3, Git1, Gjb2, Glce, Glg1, Gli3, Glis2, Glt8d2, Gltpd2, Gmppa, Gna12, Gna13, Gna14, Gnaz, Gnb1, Gnb2, Gnb4, Gng12, Gngt2, Golga1, Golga7b, Golt1b, Gopc, Gorasp2, Gpat4,
Gpc4, Gpcpd1, Gpr107, Gpr12, Gpr137, Gpr143, Gpr156, Gpr161, Gpr17, Gpr3, Gpr85, Gprin1, Gpx3, Gpx6, Grb10, Grb2, Grem1, Gria3, Grik3, Grin2a, Grin2d, Grin3a, Grip2, Gripap1, Grk2,
Grk6, Grm1, Grm6, Grtp1, Gsdme, Gse1, Gskip, Gstm3, Gtf2a1l, Gtf2f2, Gtpbp1, Gtpbp2, Guca1b, Gucd1, Gucy1a1, H4c16, Hace1, Hand1, Hapln1, Hapln4, Hbegf, Hcfc1, Hck, Hcn3, Hdac2,
Hdac5, Helz, Hemk1, Herc3, Herc4, Hes5, Hhipl2, Hhla1, Hic2, Hip1, Hip1r, Hipk1, Hipk2, Hk1, Hk3, HLA-DRB1, HLA-DRB3, HLA-DRB4, HLA-DRB5, Hlcs, Hmga1, Hmga2, Hoga1, Hoxb9, Hoxd1,
Hpcal4, Hpn, Hs6st3, Hsd11b2, Hsd17b12, Htr5a, Htra3, Htt, Hus1, Hvcn1, Icam4, Ice2, Icosl, Idh3a, Ids, Ier3, Iffo2, Ifi44l, Ift88, Igf1, Igf1r, Igf2r, Igfbp1, Igfbp4, Ikbkb,
Il18bp, Il6ra, Ildr2, Inka2, Inpp5d, Ip6k3, Iqce, Iqcj, Iqsec1, Iqsec3, Irf1, Isx, Itch, Itga3, Itgae, Itpk1, Itpkb, Itpr3, Itsn2, Iyd, Jade1, Jade2, Jakmip3, Jcad, Jph1,
Jph3, Kalrn, Kansl1l, Kat5, Katnb1, Kbtbd11, Kcnab2, Kcnc4, Kcnd1, Kcnip3, Kcnj11, Kcnj12, Kcnj13, Kcnj14, Kcnj9, Kcnk13, Kcnk15, Kcnma1, Kcnmb4, Kcnn3, Kcnq1, Kcnq3, Kcnq4, Kcnu1, Kctd15,
Kctd16, Kctd21, Kctd7, Kdm2b, Kdm4a, Kdm4c, Kdm6b, Khnyn, KIAA1147, KIAA1522, Kif19a, Kif1b, Kif21b, Kif3b, Kirrel3, Klf11, Klf13, Klhdc7a, Klhl25, Klhl26, Klhl29, Klhl3, Klhl42, Klhl5, Klk10,
Klk15, Klk4, KLLN, Kmt5a, Knstrn, Kpna1, Kremen1, Krt33b, Krt5, Krtap1-5, KRTAP10-8, Ksr2, Ky, L2hgdh, Larp1, Lclat1, Letm1, Lgi3, Lhb, Lhfpl2, Limd2, Limk1, Lims2, Lin28a, LINC00598,
LINC01465, Lingo1, Lingo2, Lipa, Lman1, Lman1l, Lmcd1, Lmln, Lmna, Lmnb2, Lmx1a, Lmx1b, Lonp2, Lpgat1, Lpp, Lrat, Lrba, Lrfn3, Lrp10, Lrp3, Lrp4, Lrp6, Lrp8, Lrrc14, Lrrc32,
Lrrc4b, Lrrc58, Lrrc59, Lrrc75b, Lrrc8c, Lrrn2, Lsamp, Lsm12, Ltbp2, Lxn, Ly6e, Lzts2, Macrod2, Mafg, Man1b1, Map2, Map2k4, Map2k7, Map3k13, Map3k14, Map4, Map9, Mapda, Mapk4, Mapkbp1,
Mapt, Marchf6, Marchf9, Marf1, Mark2, Masp2, Mavs, Mbnl3, Mcc, Mchr1, Mcmdc2, Mcts1, Mcur1, Mdga1, Mdk, Med18, Med20, Med22, Megf6, Megf8, Mesd, Mex3a, Mex3d, Mfap3l, Mfap5,
Mfge8, Mgat3, Mgat4a, Mgp, Mib1, Mical3, Mief2, Minar1, Mkln1, Mlh3, Mllt6, Mlycd, Mmel1, Mmp14, Mmp28, Mn1, Mnt, Moap1, Mob2, Mob3b, Mob4, Mocs1, Mog, Mon1b, Mospd2,
Moxd1, Mprip, Mpst, Mpv17l, Mreg, Mrgbp, Mro, Mroh6, Mrps11, Mrtfa, Mrtfb, Msantd1, Msantd4, Msi2, Msn, Mtarc1, Mtch2, Mtg1, Mthfd1, Mtmr14, Mtpap, Mtr, Mtss2, Muc5b, Mucl3,
Mvb12b, Mvd, Mxd4, Myadml2, Mylk2, Mylk4, Myo1d, Myo5a, Myocd, Myof, Myot, Myrf, Myt1, Myt1l, N4bp3, Nacc1, Nacc2, Nanos1, Nanos2, Napepld, NAT6, Nav1, Nbeal2, Ncam1, Ncapg,
Ncmap, Ncoa5, Ncor2, Ncstn, Ndrg4, Ndst1, Ndst3, Necab2, Necap2, Nedd4, Negr1, Nek6, Nek7, Nek9, Nelfa, Neo1, Neurl1b, Neurl4, Nexmif, Nfasc, Nfatc1, Nfatc3, Nfatc4, Nfia, Nfib,
Nfkb2, Nfya, Ngef, Ngfr, Nipal4, Nkd1, Nktr, Nme9, Nmt1, Nmur1, Nod1, Nol10, NOTCH2NL, Notch4, Notum, Npas4, Npdc1, Nploc4, Npr3, Npy5r, Nr1d2, Nr5a1, Nrap, Nrbp1, Nrip1,
Nrp1, Nsd1, Nsd2, Nsf, Nsmce2, Nsmf, Nt5c3b, Nt5e, Ntn1, Ntng2, Ntrk2, Ntsr1, Nudt16l1, Nudt3, Nudt8, Numbl, Nup35, Olfm1, Olig3, Onecut2, Opa3, Opcml, Opn4, Oprk1, Optc,
Or13a1, Osbpl10, Osbpl3, Osbpl5, Osgin2, Otub2, Otud3, Otud5, Otud6b, Ovol1, Oxgr1, Oxnad1, Oxtr, P4hb, Pabir3, Pacsin1, Padi1, Pafah1b2, Pafah2, Pak3, Pak6, Pakap, Pald1, Palld, Panx2,
Panx3, Pag1, Pappa, Paqr4, Paqr7, Pard3b, Pard6b, Parva, Parvb, Pax2, Pax6, Pax7, Paxip1, Pbx1, Pcdh1, Pcdh17, Pcgf3, Pcgf5, Pcmt1, Pctp, Pdap1, Pdcd2, Pdcd4, Pde1b, Pde4a, Pde4dip,
Pde6a, Pdgfb, Pdk2, Pdk4, Pdss1, Pdss2, Pdzd11, Pdzd4, Pea15a, Peak1, Peg3, Peli3, Pex11b, Pex26, Pfas, Pfkfb4, Pgap6, Pgbd5, Phf21a, Phf21b, Phf24, Phf6, Phkg2, Phlpp2, Phtf1,
Pi4k2a, Pi4kb, Picalm, Pigr, Pigz, Pik3c3, Pik3cg, Pik3r1, Pimreg, Pip4k2a, Pip4k2b, Pip5k1c, Pitpna, Pitpnm2, Pitx2, Pklr, Pknox1, Pkp1, Pla2g2d, Pld1, Pld3, Plekha2, Plekhb2, Plekhg1, Plekhg2,
Plekhh1, Plekhm1, Plekhm2, Plekhm3, Plpp6, Plppr2, Plxdc1, Plxna1, Ccn3, Plxnd1, Pmepa1, Pmm1, Pnkd, Pnma8a, Pnpla2, Pnpla8, POC1B-GALNT4, Pogk, Pold4, Poldip2, Polr2f, Polr3a, Polr3g, Pomt1, Pomt2, Pop5,
Pou2af1, Pou2f1, Pou4f1, Pou6f1, Ppard, Ppargc1b, Ppcdc, Ppcs, Pphln1, Ppp1ca, Ppp1r10, Ppp1r14d, Ppp1r15b, Ppp1r16b, Ppp1r1a, Ppp1r1b, Ppp1r9b, Ppp2cb, Ppp2r5b, Ppp3r2, Ppp5c, Ppp6c, Ppp6r3, Pptc7, Prc1,
Prdm1, Prdm11, Prdm12, Prdm16, Prdm4, Prelp, Prex1, Mbp, Prima1, Prkar2b, Prkca, Prok2, Prpf40a, Prpf4b, Prr29, Prr5, Prss22, Prss54, Prune2, Prx, Psapl1, Psca, Psma5, Psmc1, Psmd8,
Psme3, Ptar1, Ptbp3, Ptchd1, Ptgdr, Ptger3, Ptges2, Ptgfrn, Ptgr1, Ptk7, Ptma, Ptpn14, Ptpn21, Ptpra, Ptprf, Ptprj, Ptprn2, Ptpro, Ptprt, Tns1, Pygm, Qsox1, Qtrt2, Rab11fip2, Rab11fip3,
Rab11fip4, Rab15, Rab1b, Rab22a, Rab2a, Rab36, Rab3b, Rab3d, Rab4a, Rab6a, Rabepk, Rabl6, Rad51b, Rad9a, Rae1, Rai1, Ralgapa2, Ralgapb, Ralgds, Ranbp10, Rap1gap2, Rap2b, Rapgef1, Rasd2, Rbbp9,
Rbm33, Rbm38, Rbmxl1, Rcan1, Rcbtb2, Rd3, Recql5, Reep2, Reep3, Relt, Retreg3, Rffl, Rftn2, Rfxank, Rgs19, Rgs6, Rhbdd1, Rhcg, Rhobtb2, Rhof, Rhot2, Rimkla, Rims4, Riox2, Rlim,
Rmnd5b, Rnd2, Rnf121, Rnf14, Rnf150, Rnf151, Rnf157, Rnf169, Rnf183, Rnf222, Rnf24, Rnf26, Rnf43, Rnf8, Rnpepl1, Rock1, Rora, Rpa1, RPS10-NUDT3, Rps19bp1, Rptor, Rrad, Rrm2b, Rrp15, Rrp1b,
Rsph10b, Rtl5, Rtn4rl1, Rtp4, Rufy2, Runx1, Runx1t1, Runx3, Rxfp2, Rxra, S1pr3, Samd10, Samd12, Samd8, Samd9l, Samhd1, Sar1b, Sarm1, Sart3, Sbf2, Sbk1, Sbno1, Scd1, Scml4, Scn1b,
Scn4b, Scnn1g, Scoc, Scrt1, Scube3, Sdc3, Sdk1, Sdk2, Sdr9c7, Sec13, Sec14l1, Sec14l3, Sec14l5, Sec24c, Selenoi, Sema3g, Sema4g, Sema5a, Sema7a, Sla, Septin9, Sertad2, Sestd1, Setd1a, Setd1b,
Sez6, Sfmbt2, Sfrp1, Sftpb, Sfxn5, Sgcd, Sgsm2, Sh3bp4, Sh3bp5l, Sh3gl1, Sh3gl2, Sh3gl3, Sh3glb2, Sh3pxd2b, Sh3rf1, Shank2, Shb, Shisa9, Shmt2, Siae, Siah3, Sik1, Sim1, Sipa1l3, Sit1,
Slain2, Slc11a1, Slc12a1, Slc12a4, Slc12a5, Slc12a6, Slc17a9, Slc18a3, Slc1a2, Slc1a4, Slc22a15, Slc22a23, Slc22a8, Slc23a1, Slc23a3, Slc24a4, Slc25a13, Slc25a17, Slc25a25, Slc25a38, Slc25a42, Slc25a44, Slc25a45, Slc26a1, Slc26a4,
Slc27a1, Slc29a4, Slc2a12, Slc2a8, Slc30a7, Slc34a1, Slc35a2, Slc35b3, Slc35c1, Slc35d1, Slc36a1, Slc37a1, Slc38a1, Slc38a5, Slc39a14, Slc40a1, Slc41a1, Slc45a2, Slc46a1, Slc48a1, Slc5a10, Slc5a12, Slc6a6, Slc6a7, Slc6a8,
Slc6a9, Slc7a1, Slc9a1, Slc9a8, Slco2a1, Slitrk1, Slk, Sltm, Smad4, Smad9, Smarcc2, Smcr8, Smg5, Smg6, Smoc1, Smpd3, Snd1, Sned1, Snph, Snrk, Sntb2, Snx11, Snx15, Snx22, Snx27,
Snx30, Sobp, Sorcs1, Sord, Sox10, Sox13, Sp100, Spa17, Spata13, Spata2, Spata3, Spata6l, Specc1l, Speg, Spn, Spns1, Spock1, Spock2, Spock3, Spon2, Sprn, Spryd4, Sptb, Sptlc2, Sptssb,
Srcin1, Add1, Srek1ip1, Srgap1, Srgap3, Srl, Srr, Ssh2, Ssx2ip, St3gal3, St7l, St8sia1, St8sia2, St8sia3, St8sia4, Stac, Stac2, Stac3, Stat5a, Steap3, Stim1, Stk10, Stk17b, Stk24, Stk35,
Stk38, Stk39, Stk4, Stk40, Stmn3, Stn1, Stom, STON1-GTF2A1L, Stum, Stx12, Stx17, Stx1a, Stx6, Stxbp4, Stxbp5l, Sumo3, Supt16, Supt7l, Surf4, Susd6, Swi5, Swt1, Syn2, Syndig1l, Syngr1,
Synj1, Synj2bp, Synpo, Synpo2, Synpo2l, Sypl2, Syt1, Syt2, Syt7, Szrd1, Szt2, Tab1, Tab2, Tab3, Tacc1, Taf2, Taf8, Tanc2, Taok1, Tax1bp3, Tbc1d15, Tbc1d24, Tbc1d2b, Tbcel, Tbl1x,
Tbx2, Tbx21, Tcaf1, Tcf21, Tcf4, Tcf7, Tcfl5, Tead1, Tead3, Tecpr2, Tef, Tenm4, Tent5b, Tent5c, Terf2, Tesmin, Tet1, Tex2, Tfap2c, Tfdp1, Tff1, Tgfbr3, Tgif2, Thap12, Thbs1,
Them5, Thra, Thrb, TIGD6, Tirap, Tjap1, Tlcd4, Tle3, Tlk2, Tlx2, Tm7sf3, Tm9sf3, Tm9sf4, Tmc8, Tmcc1, Tmed2, Tmem100, Tmem106a, Tmem108, Tmem11, Tmem119, Tmem120b, Tmem127, Tmem132a, Tmem132c,
Tmem132d, Tmem132e, Tmem150a, Tmem158, Tmem163, Tmem164, Tmem167, Tmem169, Tmem176b, Tmem182, Tmem184a, Tmem184b, Tmem185a, Tmem185b, Tmem201, Tmem215, Tmem219, Tmem221, Tmem243, Tmem250, Tmem252, Tmem268, Tmem33, Tmem39a, Tmem43,
Tmem51, Tmem63a, Tmem63c, Tmem9, Tmem95, Tmem97, Tmprss6, Tmub1, Tnfaip1, Tnfaip2, Tnfrsf12a, Tnfrsf18, Tnfrsf19, Tnfrsf1b, Tnfrsf8, Tnfsf11, Tnfsf13b, Tnfsf15, Tnrc18, Tnrc6a, Tob2, Tom1l2, Tomm40l, Tomm70a, Tor2a,
Tox4, Trabd, Traf1, Traf3, Traf5, Traf7, Trak1, Trappc10, Treml2, Trerf1, Trib3, Trim13, Trim26, Trim29, Trim40, Trim6, Trim62, Trim67, Trim9, Trp73, Trpc1, Trpv3, Tsc1, Tspan11, Tspan14,
Tspan4, Tspan9, Tspyl4, Ttc33, Ttc4, Ttc9, Ttll3, Ttll6, Tubb4a, Tut4, Txk, Txlna, Txlnb, Txndc5, Txnrd1, U2af2, Ubald1, Ube2g2, Ube2q1, Ube2r2, Ubfd1, Ubox5, Ubqln4, Ubr7, Ubtd2,
Ubtf, Ubxn2b, Ubxn6, Uck2, Ucp2, Ucp3, Uggt1, Unc119b, Unc45a, Unc5b, Unc5d, Unc93b1, Ung, Uqcrb, Usp13, Usp3, Usp31, Usp4, Usp46, Usp6nl, UTP14C, Vamp1, Vat1, Vat1l, Vax1,
Vcf1, Vcp, Vcpkmt, Vegfd, Vezf1, Vgll3, Vgll4, Vopp1, Vps25, Vps37b, Vrtn, Vsig10, Vsig10l, Vsnl1, Vstm2l, Vstm4, Vsx2, Vti1a, Vwf, Wasf2, Wbp1l, Wbp2nl, Wdfy3, Wdr33, Wdr4,
Wdr48, Wdr6, Wdr72, Wdr83os, Wdr91, Whamm, Wiz, Wnk2, Wnk3, Wnt11, Wnt4, Wnt5a, Wnt5b, Wnt7b, Wscd1, Wtip, Wwc2, Xirp1, Xpnpep3, Xxylt1, Xylb, Xylt1, Ypel2, Ythdf1, Zbtb14,
Zbtb20, Zbtb34, Zbtb38, Zbtb40, Zbtb43, Zbtb46, Zbtb47, Zbtb7c, Zc3h7b, Zcchc18, Zcchc24, Zcchc3, Zdhhc15, Zdhhc18, Zdhhc22, Zdhhc3, Zdhhc8, Zer1, Zfat, Zfp128, Zfp148, Zfp212, Zfp280c, Zfp319, Zfp41,
Zfp523, Zfp592, Zfp609, Zfp618, Zfp641, Zfp652, Zfp664, Zfp704, Zfp710, Zfyve27, Zhx3, Zkscan2, Zmat3, Zmiz1, Zmiz2, Zmym3, ZNF398, ZNF558, ZNF831, Znfx1, Znrf1, Znrf3, Zscan22, Zscan25, Zscan29,
Zswim4, Zxdc, Zzef1

Gene set: mmu-miR-770-3p
